# sno(s)RNA-containing ribonucleoprotein complex

Organism: Candidozyma auris
Source: Gene Ontology annotations
Aspect: cellular component
Evidence codes: IEA electronic annotation

A ribonucleoprotein complex that contains an RNA molecule of the snoRNA family and associated proteins. Many are involved in a step of processing of rRNA molecules: cleavage, 2'-O-methylation, or pseudouridylation, but other RNA types can be targets as well. The majority fall into one of two classes, box C/D type or box H/ACA type, which are conserved across eukaryotes and archaea. Other members include the telomerase RNA and the ribonuclease MRP RNA.

Genes annotated directly (2):
- B9J08_003906: part of, IEA
- B9J08_005358: part of, IEA

Further genes annotated to more specific terms (3):
- CJI97_004651
- B9J08_003474
- CJI97_001737

Identifier: GO:0005732
Parent terms: is a ribonucleoprotein complex
Child terms with annotated genes: ribonuclease MRP complex (2); box H/ACA RNP complex (1)
